# PMC8792531-13073 2022 1013 MOESM6 ESM.xlsx-14 HEK SARS Resistant FDR 0 25-SARS-Co-V2 Reinfection MOI 0 01 Extended EPHA3

Organism: Homo sapiens
Source: Enrichr library Rummagene kinases
Set type: gene sets mined from supplementary tables of open-access papers
Resource: https://rummagene.com/

Genes (50):
ALG5, ANKFY1, BAX, CAV3, CCDC28A, CDKN2A, CHST12, DDIT4, DECR1, DISP2, DNM2, EDC4, ERGIC3, ERICH6B, FBXW10, FBXW10B, GUCY2D, INTS12, INTS6, ITFG2, KRTAP10-1, KRTAP10-10, KRTAP10-11, KRTAP10-12, KRTAP10-2,
KRTAP10-3, KRTAP10-4, KRTAP10-5, KRTAP10-6, KRTAP10-8, KRTAP10-9, LYSET, NAGPA, NTN1, NTSR1, ODAM, PDIA6, PKHD1L1, RAB1B, RAB1C, SLC30A1, SLC33A1, SOCS7, TBC1D7, TLNRD1, TP53, TSC2, URAD, WDR35, ZDHHC5

Study: PMC8792531
